Relations of Homo sapiens YBX3 in MSigDB transcription factor motif sets, through Pathway Commons

YBX3 has its expression controlled by DDIT3; MYB; MYC; PAX4; SMAD3; SP1; SRF; TCF3.